Organism: Rattus norvegicus
Source: Gene Ontology annotations
Aspect: biological process
Evidence codes: IDA direct assay; IEP expression pattern; IMP mutant phenotype; ISO sequence orthology; ISS sequence or structural similarity

Genes annotated directly (75):
- Aanat (aralkylamine N-acetyltransferase): involved in, IEP PMID:16024134
- Agxt (alanine--glyoxylate aminotransferase): involved in, IDA PMID:17958
- Alas1 (5'-aminolevulinate synthase 1): involved in, IEP PMID:17761694
- Aldh3a1 (aldehyde dehydrogenase 3 family, member A1): involved in, IDA PMID:9013560
- Aldob (aldolase, fructose-bisphosphate B): involved in, IEP PMID:2984252
- Areg (amphiregulin): involved in, IEP PMID:16088955
- Atp7b (ATPase copper transporting beta): involved in, IEP PMID:9920665
- Bckdha (branched chain keto acid dehydrogenase E1 subunit alpha): involved in, IEP PMID:8034710
- Bckdhb (branched chain keto acid dehydrogenase E1 subunit beta): involved in, IEP PMID:8034710
- Bcl2 (BCL2, apoptosis regulator): involved in, IEP PMID:18086876
- Birc2 (baculoviral IAP repeat-containing 2): involved in, IEP PMID:11849428
- Braf (B-Raf proto-oncogene, serine/threonine kinase): involved in, IMP PMID:19720729
- Bsg (basigin): involved in, IEP PMID:14607782
- C1s (complement C1s): involved in, IEP PMID:12393260
- Carm1 (coactivator-associated arginine methyltransferase 1): involved in, IDA PMID:16330542
- Ccnd2 (cyclin D2): involved in, IEP PMID:9658398
- Cdk2 (cyclin dependent kinase 2): involved in, IDA PMID:15994754
- Cdo1 (cysteine dioxygenase type 1): involved in, IDA PMID:212416
- Cited1 (Cbp/p300 interacting transactivator with ED-rich tail 1): involved in, ISS; ISO
- Cnga3 (cyclic nucleotide gated channel subunit alpha 3): involved in, IDA PMID:11387380
- Col1a1 (collagen type I alpha 1 chain): involved in, IEP PMID:10679825
- Cps1 (carbamoyl-phosphate synthase 1): involved in, IEP PMID:17397987; IEP PMID:6092398
- Cyp11a1 (cytochrome P450, family 11, subfamily a, polypeptide 1): involved in, IEP PMID:2176216
- Cyp17a1 (cytochrome P450, family 17, subfamily a, polypeptide 1): involved in, IEP PMID:17291543
- Cyp27b1 (cytochrome P450, family 27, subfamily b, polypeptide 1): involved in, IDA PMID:6282936
- Cyp7b1 (cytochrome P450 family 7 subfamily B member 1): involved in, IEP PMID:12029625
- Duox1 (dual oxidase 1): involved in, ISS; ISO
- Duox2 (dual oxidase 2): involved in, ISS; ISO
- Dusp1 (dual specificity phosphatase 1): involved in, IEP PMID:15358679
- Fos (Fos proto-oncogene, AP-1 transcription factor subunit): involved in, IEP PMID:18280640
- Fosb (FosB proto-oncogene, AP-1 transcription factor subunit): involved in, IEP PMID:10934195
- Fosl1 (FOS like 1, AP-1 transcription factor subunit): involved in, IEP PMID:10934195
- Fosl2 (FOS like 2, AP-1 transcription factor subunit): involved in, IEP PMID:18280640
- Foxm1 (forkhead box M1): involved in, IEP PMID:10919260
- Gata6 (GATA binding protein 6): involved in, IEP PMID:9188781
- Gucd1 (guanylyl cyclase domain containing 1): involved in, IEP PMID:24743017
- Hmga1 (high mobility group AT-hook 1): acts upstream of or within, ISO
- Hmgcs2 (3-hydroxy-3-methylglutaryl-CoA synthase 2): involved in, IEP PMID:7902069
- Hnf4a (hepatocyte nuclear factor 4, alpha): involved in, IEP PMID:16799975
- Il6r (interleukin 6 receptor): involved in, IEP PMID:7814800
- Ins1 (insulin 1): involved in, IEP PMID:12167488
- Jun (Jun proto-oncogene, AP-1 transcription factor subunit): involved in, IEP PMID:18280640
- Junb (JunB proto-oncogene, AP-1 transcription factor subunit): involved in, IEP PMID:18280640
- Ldha (lactate dehydrogenase A): involved in, IEP PMID:6300127
- Mat2a (methionine adenosyltransferase 2A): involved in, IDA PMID:15504733
- Mmp19 (matrix metallopeptidase 19): involved in, IEP PMID:15286033
- Nme1 (NME/NM23 nucleoside diphosphate kinase 1): involved in, IEP PMID:11082283
- Oxt (oxytocin/neurophysin I prepropeptide): involved in, IEP PMID:11168841
- Pax4 (paired box 4): involved in, IEP PMID:18818287
- Pebp1 (phosphatidylethanolamine binding protein 1): involved in, IEP PMID:7706975
- Pfkfb1 (6-phosphofructo-2-kinase/fructose-2,6-biphosphatase 1): involved in, IEP PMID:7593243
- Pik3r1 (phosphoinositide-3-kinase regulatory subunit 1): involved in, IDA PMID:10875243
- Pklr (pyruvate kinase L/R): involved in, IDA PMID:9395079
- Pla2g5 (phospholipase A2, group V): involved in, IEP PMID:11341961
- Plat (plasminogen activator, tissue type): involved in, IEP PMID:3017447
- Pnpt1 (polyribonucleotide nucleotidyltransferase 1): involved in, IEP PMID:189502
- Ppargc1b (PPARG coactivator 1 beta): involved in, IEP PMID:12807885
- Ptk2b (protein tyrosine kinase 2 beta): involved in, IEP PMID:16120467
- Ptprn (protein tyrosine phosphatase, receptor type, N): involved in, IEP PMID:12351437
- Pygm (glycogen phosphorylase, muscle associated): involved in, IDA PMID:14579114
- Rela (RELA proto-oncogene, NF-kB subunit): involved in, IEP PMID:18385332
- Ren (renin): involved in, IDA PMID:9671794
- Sdc1 (syndecan 1): involved in, IEP PMID:12135485
- Sftpb (surfactant protein B): involved in, IEP PMID:1850607
- Sftpc (surfactant protein C): involved in, IEP PMID:1319687
- Slc6a3 (solute carrier family 6 member 3): involved in, IDA PMID:15234104
- Sparc (secreted protein acidic and cysteine rich): involved in, IEP PMID:10703670
- Srebf1 (sterol regulatory element binding transcription factor 1): involved in, IEP PMID:10207099
- Stat1 (signal transducer and activator of transcription 1): involved in, IDA PMID:9144559
- Stat4 (signal transducer and activator of transcription 4): involved in, IDA PMID:9144559
- Tat (tyrosine aminotransferase): involved in, IEP PMID:6123113
- Tek (TEK receptor tyrosine kinase): involved in, IEP PMID:11397875
- Thbd (thrombomodulin): involved in, IEP PMID:17090405
- Top1 (DNA topoisomerase I): involved in, IEP PMID:2822514
- Tyr (tyrosinase): involved in, IEP PMID:6175546

Genes annotated directly: involved in, ISO (5):
Vgf, Ndufs4, Crem, Dgkq, Per1

Further genes annotated to more specific terms (87):
Adgrf1, Adipoq, Ahr, Akap1, Akap6, Akap7, Akap9, Apex1, App, Aqp1, Aqp8, Aqp9, Asl, Ass1, Atp5po, Bcl2l1, Cftr, Crhbp, Crtc1, Crtc2, Crtc3, Cyp1b1, Dmtn, Eef2k, Egr1,
Enpp1, ENSRNOG00000063623, ENSRNOG00000066432, Ep300, Fbp1, Fdx1, Gata1, Got1, Gpd1, Hcn1, Hcn2, Hcn3, Hcn4, Hsd3b1, Hspa5, Igfbp5, Il18, Inhbb, Inpp5k, Itpr1, Itpr2, Itpr3, Kcne1, Kcnq1, Kdm1a,
Lipc, LOC100360522, Mapk1, Mos, Nos3, Nox4, Pck1, Pde2a, Pde4d, Penk, Pik3cg, Ptafr, Ptprv, Rap1a, Rap1b, Rapgef1, Rapgef2, Rapgef3, Rpl13a, Rplp0, Rplp1, Rplp1l1, Rplp2, Serpina3n, Serpine1,
Slc26a3, Slc26a6, Slc5a5, Slc8a1, Slc8a3, Srd5a1, Star, Stc1, Tf, Wnt10b, Wt1, Zfp36l1

GO term: response to cAMP
Any process that results in a change in state or activity of a cell or an organism (in terms of movement, secretion, enzyme production, gene expression, etc.) as a result of a cAMP (cyclic AMP, adenosine 3',5'-cyclophosphate) stimulus.
Identifier: GO:0051591
Synonyms: response to 3',5' cAMP; response to 3',5'-cAMP; response to adenosine 3',5'-cyclophosphate; response to cyclic AMP
Parent terms: is a response to purine-containing compound; is a response to organophosphorus; is a response to oxygen-containing compound
Child terms with annotated genes: cellular response to cAMP (90)
